GO term: mesenchymal cell proliferation involved in lung development
Species: Gallus gallus
Database: Gene Ontology annotations
Description: The multiplication or reproduction of cells, resulting in the expansion of a mesenchymal cell population that contributes to the progression of the lung over time. A mesenchymal cell is a cell that normally gives rise to other cells that are organized as three-dimensional masses, rather than sheets.
Identifier: GO:0060916
Parent terms: is a mesenchymal cell proliferation; part of lung development
Aspect: biological process
Evidence codes: IEA electronic annotation

Genes annotated directly (1):
- TBX2 (T-box transcription factor 2): involved in, IEA
